Organism: Homo sapiens
Source: Enrichr library Elsevier Pathway Collection
Set type: genes taking part in a curated pathway
Resource: http://www.transgene.ru/disease-pathways/

Genes (18):
ABL2, ARHGAP35, CD44, CFL1, CTTN, EZR, LIMK1, LIMK2, MSN, PLCG1, RASGRF1, RDX, RHOC, ROCK1, SLC9A1, SRC, TLN1, WASL

Gene list: CFL1 in Cancer Cell Motility
